# hsa-miR-183-5p (part 3 of 3)

Organism: Homo sapiens
Source: DIANA-TarBase v9

Targets supported by PAR-CLIP, continued:
KIF13A, KIF18B, KIF1A, KIF1C, KIF20A, KIF20B, KIF21B, KIF22, KIF23, KIF26B, KIF2C, KIF3B, KIFC1, KIRREL1, KITLG, KLC1, KLF10, KLF11, KLF16, KLF3, KLF5, KLF7, KLHDC3, KLHL12, KLHL14,
KLHL18, KLHL20, KLHL21, KLHL28, KLHL36, KLHL42, KLHL8, KLHL9, KLK3, KLK4, KMT2E, KMT5A, KMT5C, KNTC1, KPNA1, KPNA2, KREMEN2, KRT19, KRT5, KRT8, KRT9, KRTCAP3, KSR1, KYNU, LAMA5,
LAMC1, LAMC2, LAMC3, LAMP1, LAMTOR2, LAP3, LAPTM5, LARP4, LARP4B, LARS2, LAS1L, LAT2, LCK, LCLAT1, LCP1, LCT, LDAF1, LDHB, LDOC1, LENG8, LEPROTL1, LETMD1, LGALS3, LGALS3BP, LGI3,
LHX2, LIF, LIFR, LIG3, LIG4, LIMD1, LIMK1, LIMS1, LIN28B, LIN7C, LIN9, LINC02693, LIPA, LIPG, LIPT1, LITAF, LLGL1, LLGL2, LMBR1L, LMNA, LMNB1, LMNB2, LMO3, LMTK3, LMX1B,
LNPK, LNX2, LOC114841035, LONP1, LONRF1, LOXL2, LPAR1, LPCAT3, LPGAT1, LPIN1, LRATD2, LRCH3, LRFN4, LRIF1, LRIG1, LRIG3, LRP2, LRP2BP, LRP4, LRP8, LRPPRC, LRRC3, LRRC37B, LRRC4, LRRC41,
LRRC47, LRRC57, LRRC59, LRRC8B, LRRC8C, LRRK1, LRRN1, LSAMP, LSM1, LSM10, LSM12, LSM2, LTAP1, LTBP3, LTBP4, LTBR, LUC7L2, LUZP1, LXN, LY6E, LY6G5B, LY75, LYAR, LYN, LYPD3,
LYRM2, LYRM4, LYSMD1, LYSMD2, LZTFL1, M6PR, MACC1, MAD2L1, MAD2L1BP, MAEA, MAFB, MAFF, MAFK, MAGEA1, MAGEA12, MAGEA3, MAGEA6, MAGEC1, MAGED1, MAK16, MAL2, MALSU1, MALT1, MAMLD1, MAN2B2,
MAN2C1, MANBA, MANBAL, MAP1S, MAP2K3, MAP2K4, MAP2K7, MAP3K10, MAP3K20, MAP3K5, MAP4, MAP4K3, MAP7, MAP7D1, MAP7D2, MAPK13, MAPK3, MAPK8IP2, MAPKAP1, MAPKAPK2, MAPKAPK3, MAPRE3, MARCHF6, MARCHF7, MARCHF9,
MARK1, MARK2, MARK3, MARS1, MARS2, MARVELD1, MARVELD2, MAST2, MASTL, MATCAP1, MATCAP2, MATR3, MAU2, MAVS, MB21D2, MBD1, MBD3, MBD4, MBD6, MBNL2, MBOAT7, MC1R, MCCC2, MCFD2, MCL1,
MCM2, MCM3, MCM6, MCM7, MCMBP, MCOLN2, MCUR1, MDFI, MDFIC, MDM2, MEAF6, MEAK7, MECOM, MECP2, MED12, MED14, MED18, MED21, MED24, MED25, MED26, MED30, MED4, MED6, MED7,
MED8, MEF2B, MEGF8, MEGF9, MEN1, MEPCE, MESD, METTL16, METTL23, METTL26, METTL2B, METTL3, MFAP1, MFAP3, MFF, MFN1, MFN2, MFSD1, MFSD12, MFSD2A, MGAT2, MGLL, MGRN1, MICAL1, MICAL3,
MICALL1, MICB, MICOS10, MID1, MID1IP1, MIDEAS, MIDN, MIEF1, MIER1, MIMS1, MINDY1, MINK1, MITD1, MKI67, MKRN1, MKRN3, MKX, MLEC, MLF1, MLF2, MLLT1, MLLT10, MLXIP, MMAA, MMACHC,
MMD, MMP15, MNT, MOAP1, MOB1A, MOB1B, MOB3B, MOCOS, MOGS, MON1B, MOSPD1, MOSPD3, MOV10, MOXD1, MPP2, MPP7, MPV17L2, MPZ, MPZL1, MPZL3, MREG, MRPL13, MRPL15, MRPL16, MRPL19,
MRPL22, MRPL24, MRPL37, MRPL4, MRPL44, MRPL48, MRPL49, MRPL51, MRPL54, MRPL57, MRPL9, MRPS14, MRPS16, MRPS18B, MRPS18C, MRPS23, MRPS27, MRPS30, MRRF, MRS2, MRTFB, MRTO4, MS4A1, MS4A15, MSANTD4,
MSANTD7, MSL1, MSL3, MSMO1, MSRB1, MSRB2, MST1R, MT-ND3, MT2A, MTA2, MTCH1, MTCL2, MTFR1, MTG2, MTHFD2L, MTLN, MTMR12, MTMR2, MTMR9, MTO1, MTPAP, MTPN, MTR, MTRNR2L10, MTRR,
MTSS2, MTX3, MUC1, MUC16, MUC5B, MVD, MVP, MXD3, MXD4, MYADM, MYB, MYBBP1A, MYD88, MYDGF, MYH1, MYH13, MYH14, MYH2, MYL12A, MYL6, MYL9, MYLIP, MYLK, MYNN, MYO19,
MYO1B, MYO1E, MYO5A, MYO6, MYORG, MYPOP, MYRF, MYT1L, N4BP1, N4BP2, N4BP2L2, NAA11, NAALAD2, NAB1, NABP1, NACA, NACC1, NACC2, NADK, NAF1, NAGA, NAGK, NAMPT, NANP, NANS,
NAP1L2, NAP1L3, NAP1L4, NAPG, NARF, NASP, NAV1, NAV2, NBEAL1, NCAPG2, NCAPH, NCAPH2, NCBP2, NCBP3, NCDN, NCEH1, NCKAP1L, NCKAP5L, NCKIPSD, NCLN, NCOA1, NCOA2, NCOA6, NCOR2, NCSTN,
NDC1, NDE1, NDEL1, NDFIP1, NDOR1, NDST1, NDUFA10, NDUFA11, NDUFA5, NDUFAF1, NDUFAF6, NDUFB10, NDUFB11, NDUFB2, NDUFB5, NDUFB6, NDUFS2, NDUFS4, NDUFS6, NDUFV1, NECTIN1, NECTIN3, NEDD4L, NEDD8, NEK1,
NEK2, NEK4, NEK8, NELFA, NELFB, NELFCD, NEU3, NEURL1, NEURL4, NEUROD4, NFATC2, NFATC2IP, NFATC3, NFE2L2, NFIB, NFIX, NFKB1, NFKBID, NFXL1, NFYC, NGDN, NGRN, NHLRC2, NHP2, NHS,
NHSL1, NHSL3, NIBAN1, NIBAN2, NID1, NINJ1, NIPA2, NIPSNAP3A, NKD1, NKIRAS2, NKRF, NKTR, NLE1, NLRC5, NLRX1, NMNAT1, NOA1, NOB1, NOC2L, NOL11, NOL6, NOL9, NOLC1, NOM1, NOMO3,
NOP9, NOPCHAP1, NOS1AP, NOSIP, NOTCH1, NOVA2, NPC1, NPLOC4, NPM1, NPTX1, NPTX2, NR2F1, NR2F6, NR4A2, NR5A2, NR6A1, NRDC, NREP, NRIP1, NSA2, NSL1, NSMF, NSUN2, NSUN3, NT5DC2,
NTAN1, NTSR1, NUAK2, NUB1, NUBP2, NUCB1, NUCLEOLIN, NUDCD1, NUDT12, NUMA1, NUMB, NUMBL, NUP155, NUP210, NUP214, NUP50, NUP54, NUP58, NUP85, NUSAP1, NUTF2, OAF, OARD1, OAS1, OAS2,
OAS3, OAT, OAZ1, OAZ2, OBSCN, OGA, OGDH, OGFOD3, OGFR, OLR1, OMA1, OPA3, OPN1SW, OR2G2, OR2T6, OR51B4, OR9K2, ORC1, ORC5, ORMDL3, OS9, OSBP, OSBPL2, OSBPL7, OSBPL9,
OSER1, OSGEP, OSGIN1, OSR1, OST4, OSTC, OTUD3, OTUD4, OTULIN, OVOL1, OXA1L, OXSM, P2RX5, P2RY2, P2RY6, P4HB, PABIR2, PABPC3, PABPC4L, PABPN1, PACC1, PACSIN2, PACSIN3, PAFAH1B2, PAIP1,
PAK4, PALD1, PALLD, PALM, PALM2AKAP2, PAN2, PANK4, PAPSS2, PAQR3, PAQR4, PARD6B, PARG, PARK7, PARP1, PARP10, PARP15, PARS2, PATZ1, PBLD, PBX1, PBX2, PBXIP1, PCBP1, PCBP2, PCDH17,
PCDHA10, PCDHA7, PCDHB14, PCDHB2, PCGF2, PCIF1, PCK2, PCLAF, PCMTD2, PCNA, PCNX2, PCNX3, PCOLCE2, PCSK6, PCYOX1, PCYT1A, PCYT1B, PDAP1, PDCD11, PDCD1LG2, PDCD2, PDCL, PDCL3, PDE10A, PDE4A,
PDE7B, PDGFA, PDHA1, PDIA3, PDK4, PDLIM7, PDP1, PDP2, PDPR, PDSS2, PEAK1, PEDS1, PEDS1-UBE2V1, PELI1, PELI2, PELI3, PELP1, PEMT, PER1, PES1, PEX11A, PEX11B, PEX14, PEX26, PFAS,
PFDN5, PFKFB2, PFKFB3, PFKP, PFN2, PGAM1, PGAM5, PGAP2, PGD, PGLS, PGM2, PGM2L1, PGPEP1, PHACTR4, PHAX, PHB2, PHC2, PHF10, PHF19, PHF2, PHF23, PHF5A, PHF8, PHGDH, PHKG2,
PHLDA1, PHLDA2, PHLDB2, PHOSPHO1, PHOX2A, PHRF1, PHTF2, PHYHIP, PI4K2B, PI4KA, PI4KB, PIAS1, PIAS2, PIAS3, PIAS4, PIDD1, PIEZO1, PIGC, PIGM, PIGO, PIGT, PIGW, PIK3AP1, PIK3C2G, PIK3CD,
PIK3CG, PIKFYVE, PIM2, PIM3, PIMREG, PISD, PITPNB, PITPNM2, PITX1, PITX2, PIWIL1, PKDCC, PKMYT1, PKN1, PLA2G12A, PLAA, PLAAT3, PLAG1, PLAU, PLAUR, PLBD2, PLCB3, PLCE1, PLCG1, PLCL2,
PLCXD2, PLD3, PLEKHB2, PLEKHF2, PLEKHG4, PLEKHG5, PLEKHG6, PLEKHO1, PLIN2, PLIN4, PLK1, PLK2, PLOD1, PLOD2, PLOD3, PLPP3, PLPP5, PLPP6, PLPPR2, PLTP, PLXDC2, PLXNA3, PLXNA4, PLXNC1, PMF1,
PML, PMM2, PMP22, PMVK, PNISR, PNKD, PNN, PNPLA2, PNPLA6, PNPLA8, PNPT1, PNRC2, POC1B-GALNT4, PODXL, POGLUT3, POLD2, POLD3, POLDIP2, POLDIP3, POLE, POLE3, POLE4, POLI, POLK, POLQ,
POLR1A, POLR1B, POLR1C, POLR1E, POLR1F, POLR2A, POLR2B, POLR2E, POLR2M, POLR3D, POLR3E, POLR3F, POLR3G, POLRMT, POM121, POM121C, POMP, POR, POTEE, POTEF, PPAN-P2RY11, PPARGC1B, PPAT, PPCS, PPFIA3,
PPFIBP1, PPHLN1, PPIB, PPIC, PPIF, PPIL2, PPIL4, PPIP5K2, PPM1G, PPP1R10, PPP1R11, PPP1R12B, PPP1R12C, PPP1R14B, PPP1R15A, PPP1R15B, PPP1R1C, PPP1R2, PPP1R37, PPP2R1B, PPP2R2D, PPP2R3A, PPP2R3C, PPP2R5A, PPP2R5B,
PPP2R5D, PPP2R5E, PPP3R1, PPP4C, PPP5C, PPP6C, PPRC1, PPT1, PPT2, PQBP1, PRAG1, PRC1, PRCC, PRDM1, PRDM15, PRDM2, PRDM4, PRDM5, PRDX3, PRELID3A, PRELID3B, PREP, PRICKLE1, PRIMPOL, PRKAB1,
PRKAG1, PRKAR2A, PRKCH, PRKX, PRMT2, PRMT2IP, PRMT5, PRMT6, PROCR, PROK2, PROM2, PROSER1, PROSER2, PRPF18, PRPF3, PRPF6, PRR3, PRR36, PRRC2C, PRRG4, PRSS23, PRUNE1, PRXL2A, PSEN1, PSENEN,
PSIP1, PSMA4, PSMA7, PSMB2, PSMB4, PSMB5, PSMB6, PSMB8, PSMC2, PSMC4, PSMD10, PSMD11, PSMD13, PSMD7, PSME1, PSME3, PSMF1, PSPC1, PSRC1, PTAFR, PTAR1, PTBP2, PTCD2, PTDSS2, PTGER4,
PTGES3, PTGR2, PTMS, PTPN2, PTPN22, PTPN3, PTPN6, PTPRE, PTPRG, PTPRS, PTPRU, PUF60, PUM1, PUM3, PURB, PVR, PWWP2A, PXDC1, PXDN, PYCR1, PYCR2, PYGO2, PYROXD1, QNG1, QPCTL,
QPRT, QSOX1, R3HDM4, RAB11A, RAB11FIP5, RAB14, RAB15, RAB17, RAB1A, RAB22A, RAB23, RAB24, RAB25, RAB2B, RAB36, RAB39B, RAB5A, RAB5IF, RAB7A, RABEP1, RABGEF1, RABGGTA, RABGGTB, RABIF, RABL6,
RAC1, RAC2, RAD1, RAD18, RAD21, RAD23B, RAD51, RAD51AP1, RAD54L2, RAD9A, RADIL, RAF1, RAI1, RAI14, RALGAPA1, RANBP1, RANBP10, RANBP2, RANBP6, RAP1B, RAP1GAP, RAP1GAP2, RAPGEF1, RAPGEF2, RAPGEF6,
RAPH1, RARG, RARS1, RASA2, RASGRP3, RASIP1, RASSF3, RASSF4, RASSF5, RASSF8, RAVER1, RAVER2, RAX2, RB1, RB1CC1, RBBP4, RBBP5, RBBP7, RBBP8, RBBP9, RBL1, RBL2, RBM10, RBM14, RBM15,
RBM15B, RBM22, RBM23, RBM26, RBM28, RBM3, RBM33, RBM38, RBM42, RBM48, RBM6, RBM8A, RBMS2, RBMX, RBMXL1, RBPJ, RCAN1, RCAN3, RCC1, RCC2, RCOR1, RDX, REEP2, REEP3, REEP4,
REEP6, RELA, RELCH, RERE, REST, RETREG3, RETSAT, REXO1, REXO2, RFC3, RFC5, RFT1, RFTN1, RFWD3, RFX3, RFX5, RGP1, RGS2, RGS3, RGS5, RHBDD1, RHBDD2, RHBDF2, RHOA, RHOBTB2,
RHOD, RHOF, RHOG, RHOT2, RHOU, RIC1, RIC3, RIC8B, RILPL2, RIMKLA, RIMS1, RIMS4, RIN2, RIOX1, RIPK4, RIT1, RMDN1, RMDN3, RMI1, RMND5A, RMP64, RNASE4, RNASEK, RNASEL, RNF111,
RNF114, RNF122, RNF123, RNF125, RNF126, RNF128, RNF141, RNF144A, RNF149, RNF157, RNF166, RNF167, RNF169, RNF181, RNF187, RNF20, RNF213, RNF214, RNF216, RNF217, RNF220, RNF38, RNF4, RNF41, RNFT2,
RNGTT, RNPEPL1, RNPS1, RO60, ROCK2, ROGDI, ROMO1, ROR1, RPA1, RPA2, RPAP1, RPF1, RPF2, RPIA, RPL11, RPL13A, RPL14, RPL15, RPL18, RPL22, RPL22L1, RPL23, RPL28, RPL3, RPL30,
RPL32, RPL35A, RPL36, RPL41, RPLP0, RPLP1, RPN1, RPP14, RPP30, RPRD1A, RPRD1B, RPRD2, RPS11, RPS13, RPS14, RPS15A, RPS23, RPS24, RPS29, RPS4X, RPS5, RPS6KA1, RPS6KA5, RPS7, RPS8,
RPUSD1, RRAGC, RRAGD, RRM2, RRM2B, RRN3, RRP1, RRP12, RSL24D1, RSRC1, RSRC2, RTEL1, RTL10, RTL8A, RTN4, RTRAF, RUBCN, RUMY3, RUNX1, RUNX3, RUSC1, RUSF1, RUVBL1, RWDD1, S100A10,
S100A14, S100P, S100PBP, S1PR1, S1PR3, SACK1A, SACK1D, SACK1F, SACK1H, SACM1L, SALL4, SAMD1, SAMD4A, SAMD4B, SAMD9L, SAMSN1, SAP18, SAP30L, SAR1B, SARAF, SARM1, SATB1, SATB2, SBDS, SBF1,
SBNO2, SCAF1, SCAF8, SCAMP2, SCAMP5, SCAND3, SCAP, SCARA3, SCARB1, SCLT1, SCLY, SCML1, SCN4A, SCNN1A, SCO2, SCRIB, SCRN2, SCYL3, SDAD1, SDC1, SDF2, SDHB, SDHC, SDK1, SEC14L2,
SEC23A, SEC24A, SEC24D, SECISBP2L, SEH1L, SEL1L3, SELENOI, SELENOK, SELENON, SELENOS, SELPLG, SEM1, SEMA3A, SEMA3F, SEMA4B, SEMA4C, SEMA6B, SEMA7A, SENP5, SEPTIN9, SERAC1, SERF1A, SERINC1, SERINC2, SERINC5,
SERPINA1, SERPINB9, SERPINE2, SERPINH1, SERTAD2, SESN2, SESN3, SESTD1, SET, SETBP1, SETD1B, SETD5, SETD7, SETDB1, SF3A1, SF3B4, SF3B5, SFMBT2, SFN, SFT2D1, SFT2D2, SFT2D3, SFXN5, SGK1, SGPL1,
SGPP1, SGSH, SGSM3, SGTA, SH2D4A, SH3BGRL, SH3BGRL3, SH3BP2, SH3BP4, SH3BP5, SH3GL1, SH3GLB2, SH3PXD2A, SH3RF1, SHANK3, SHC1, SHCBP1, SHISAL1, SHPRH, SHROOM2, SIAE, SIAH1, SIDT2, SIGMAR1, SIK1,
SIK2, SIMC1, SIPA1, SIPA1L1, SIPA1L2, SIPA1L3, SIRPA, SIVA1, SIX1, SKIDA1, SKP1, SLAMF1, SLC10A3, SLC10A5, SLC10A7, SLC11A2, SLC12A2, SLC12A5, SLC12A6, SLC16A14, SLC16A2, SLC16A7, SLC17A7, SLC19A1, SLC19A2,
SLC1A1, SLC1A2, SLC1A4, SLC1A5, SLC20A2, SLC22A23, SLC22A5, SLC25A16, SLC25A19, SLC25A23, SLC25A25, SLC25A26, SLC25A28, SLC25A32, SLC25A42, SLC25A44, SLC25A51, SLC26A6, SLC2A12, SLC2A13, SLC30A9, SLC33A2, SLC35A1, SLC35A2, SLC35A4,
SLC35D4, SLC35E1, SLC35E2B, SLC35F2, SLC35F6, SLC35G1, SLC35G2, SLC35H1, SLC36A1, SLC37A3, SLC37A4, SLC38A10, SLC38A12, SLC38A7, SLC39A14, SLC39A6, SLC39A7, SLC39A9, SLC3A2, SLC43A1, SLC43A3, SLC44A1, SLC45A1, SLC46A1, SLC48A1,
SLC4A1AP, SLC4A2, SLC50A1, SLC52A1, SLC52A2, SLC5A6, SLC61A1, SLC6A14, SLC6A8, SLC6A9, SLC71A1, SLC71A2, SLC75A1, SLC7A11, SLC7A5, SLC7A6, SLC7A6OS, SLC7A9, SLC8B1, SLC9A1, SLC9A3, SLC9B2, SLK, SLTM, SLX4,
SMAD2, SMAD5, SMARCA4, SMARCC2, SMARCD2, SMC2, SMC4, SMC6, SMCHD1, SMG5, SMIM10, SMIM10L1, SMIM15, SMIM7, SMPD4, SMPDL3A, SMTN, SMUG1, SMYD4, SNAP23, SNAP29, SNAPC2, SNAPC3, SND1, SNN,
SNRK, SNRNP40, SNRNP48, SNRNP70, SNRPA, SNRPB, SNRPB2, SNRPC, SNRPD1, SNRPD2, SNRPD3, SNTB1, SNTB2, SNU13, SNW1, SNX1, SNX10, SNX11, SNX12, SNX16, SNX24, SNX29, SNX30, SNX33, SOAT1,
SOCS7, SOD1, SOD2, SORT1, SOWAHA, SOX7, SOX8, SP2, SP4, SP6, SPAG7, SPAG9, SPAST, SPATA2, SPATA20, SPCS3, SPECC1, SPECC1L, SPEM1, SPG11, SPG7, SPHK1, SPHK2, SPIDR, SPIN4,
SPINT1, SPOCK2, SPOP, SPPL2A, SPPL2B, SPPL3, SPRED2, SPRTN, SPRY4, SPTAN1, SPTBN1, SPTLC1, SPTLC2, SPTSSA, SPTSSB, SPTY2D1, SQOR, SQSTM1, SRCIN1, SRGAP2C, SRGAP3, SRM, SRPK2, SRPRA, SRPRB,
SRPX2, SRRM2, SRSF10, SRSF4, SRSF6, SSBP1, SSBP3, SSBP4, SSH3, SSR1, SSU72, SSX2IP, SSX3, ST13, ST14, ST3GAL1, ST3GAL4, ST6GALNAC4, ST7, ST8SIA5, STAG2, STAM, STAM2, STAMBP, STARD3NL,
STARD4, STARD7, STAT3, STAT6, STBD1, STC2, STEAP2, STIM1, STIMATE, STIP1, STK10, STK11, STK17B, STK31, STK35, STK36, STMN1, STMN3, STMP1, STOM, STOML2, STOX2, STPG2, STRAP, STRIP2,
STRN4, STT3B, STX11, STX16, STX17, STX3, STX4, SUDS3, SUFU, SUMO3, SUN1, SUN2, SUOX, SUPT4H1, SUPT5H, SUPT7L, SURF4, SURF6, SUV39H1, SV2A, SV2C, SWAP70, SWSAP1, SYAP1, SYF2,
SYMPK, SYNE2, SYNE3, SYNGAP1, SYNGR2, SYNGR3, SYNJ1, SYNJ2BP, SYNPO, SYNPO2, SYPL1, SYT14, SYT4, SYT7, SYTL4, SYVN1, SZRD1, TAB2, TACC1, TACC3, TACSTD2, TADA1, TADA2B, TAF1, TAF11,
TAF15, TAF1C, TAF1D, TAF5L, TAF6L, TAF8, TAF9, TAF9B, TAGLN2, TALDO1, TANGO2, TANK, TAP1, TAPBP, TAS2R20, TASOR, TASOR2, TATDN2, TAX1BP1, TBC1D10A, TBC1D10B, TBC1D14, TBC1D20, TBC1D22A, TBC1D24,
TBC1D5, TBC1D9B, TBCB, TBCC, TBCCD1, TBCK, TBKBP1, TCAIM, TCEA1, TCEAL4, TCEAL9, TCF19, TCF20, TCF3, TCF7, TCF7L1, TCOF1, TCP11L1, TCP11L2, TCTA, TCTN3, TDRD3, TECR, TEDC2, TENM4,
TENT4A, TENT5A, TEPSIN, TERF2, TESK1, TET1, TET2, TEX10, TEX261, TFAM, TFAP2C, TFDP1, TFDP2, TFE3, TFG, TFPI2, TFR2, TFRC, TGFB2, TGFB3, TGFBR3, TGIF1, THAP4, THAP5, THAP7,
THEM4, THEM6, THG1L, THRA, THRAP3, THSD4, THUMPD1, THUMPD3, TICAM1, TICRR, TIFA, TIGAR, TIGD2, TIGD5, TIGD7, TIMM10, TIMM10B, TIMM13, TIMM17A, TIMM22, TIMM29, TIMM50, TIMM8B, TIMM9, TIMP2,
TINAGL1, TINF2, TIPE1, TIPIN, TIPRL, TJP2, TJP3, TK1, TK2, TKFC, TLCD3B, TLE1, TLE3, TLR3, TLR6, TM9SF4, TMA7, TMBIM1, TMBIM6, TMCO1, TMCO4, TMED3, TMED4, TMED5, TMED8,
TMED9, TMEM101, TMEM106B, TMEM120B, TMEM121B, TMEM123, TMEM127, TMEM129, TMEM132A, TMEM158, TMEM165, TMEM167A, TMEM167B, TMEM168, TMEM170B, TMEM177, TMEM179B, TMEM183A, TMEM184A, TMEM184C, TMEM185B, TMEM186, TMEM192, TMEM203, TMEM205,
TMEM218, TMEM222, TMEM223, TMEM25, TMEM258, TMEM259, TMEM263, TMEM267, TMEM33, TMEM39A, TMEM39B, TMEM41A, TMEM50A, TMEM50B, TMEM52B, TMEM59, TMEM64, TMEM70, TMEM74, TMEM82, TMEM9, TMEM94, TMEM97, TMEM9B, TMF1,
TMOD3, TMPPE, TMPRSS11F, TMPRSS2, TMSB10, TNF, TNFAIP1, TNFAIP8, TNFRSF10B, TNFRSF10D, TNFRSF12A, TNFRSF13B, TNFRSF17, TNFRSF1A, TNFRSF21, TNK2, TNNI2, TNNT1, TNPO3, TNRC18, TNRC6A, TNS1, TNS3, TOB1, TOGARAM1,
TOLLIP, TOM1, TOM1L1, TOM1L2, TOMM7, TOPBP1, TOPORS, TOR1A, TOR1AIP1, TOR1AIP2, TOR2A, TP53, TP53BP2, TP53INP2, TP53RK, TPCN1, TPD52, TPD52L2, TPGS2, TPI1, TPM2, TPM4, TPP1, TPT1, TRA2B,
TRAF3, TRAF7, TRAFD1, TRAK2, TRAM2, TRAPPC10, TRAPPC14, TRAPPC2, TRAPPC2B, TRAPPC4, TREM2, TRIB1, TRIB3, TRIM11, TRIM14, TRIM25, TRIM28, TRIM39, TRIM4, TRIM52, TRIM6, TRIM65, TRIM66, TRIM68, TRIM71,
TRIM8, TRIM9, TRIP11, TRIP6, TRIR, TRMO, TRMT10A, TROAP, TRPC4AP, TRPC5, TRPM2, TRPM4, TRPV4, TRUB2, TSC2, TSC22D1, TSC22D4, TSEN15, TSEN54, TSG101, TSLIG3A, TSN, TSNAX, TSPAN14, TSPAN17,
TSPAN31, TSPYL1, TSPYL5, TSR1, TST, TTC13, TTC14, TTC16, TTC33, TTC38, TTC8, TTC9, TTC9C, TTL, TTLL12, TTPAL, TTYH3, TUBA1C, TUBA4A, TUBB3, TUBB4B, TUBB6, TUBGCP3, TUBGCP4, TUBGCP6,
TUFM, TUSC2, TUT7, TWNK, TXLNA, TXLNG, TXN2, TXNDC11, TXNDC17, TXNL1, TXNL4A, TXNL4B, TXNRD1, TXNRD2, TYK2, TYW1, U2AF1, U2AF2, U2SURP, UAP1L1, UBA52, UBALD2, UBAP1, UBAP2, UBE2D1,
UBE2D2, UBE2D4, UBE2F, UBE2I, UBE2J1, UBE2K, UBE2L6, UBE2M, UBE2N, UBE2O, UBE2Q1, UBE2R2, UBE2T, UBE2W, UBE2Z, UBE3A, UBE4B, UBIAD1, UBL4A, UBP1, UBXN11, UBXN2B, UBXN4, UCHL1, UFD1,
UGDH, UGGT1, UNC13C, UNC5B, UNC93B1, UNG, UNKL, UPK3B, UQCC2, UQCR10, UQCRFS1, UQCRH, UQCRQ, URGCP, URI1, USF1, USF3, USP13, USP14, USP25, USP27X, USP31, USP36, USP4, USP45,
USP46, USP48, USP5, USP6, USP7, UTP14A, UTP23, UTP4, UTP6, UVRAG, VAMP2, VAMP3, VAPA, VASP, VCAN, VCF1, VCL, VDR, VEGFB, VEZF1, VGLL3, VIM, VIPAS39, VIPR1, VIRMA,
VKORC1, VMA12, VMA22, VPS13A, VPS13C, VPS18, VPS26C, VPS33A, VPS33B, VPS37A, VPS37B, VPS37C, VPS51, VPS52, VPS53, VPS9D1, VRK1, VRK3, VSIG10, VTI1A, VTI1B, VWC2, WAC, WAPL, WASF1,
WASF2, WBP1L, WDCP, WDFY1, WDFY2, WDR1, WDR12, WDR13, WDR18, WDR20, WDR45, WDR45B, WDR54, WDR5B, WDR73, WDR75, WDR82, WDR83OS, WDR90, WDSUB1, WDTC1, WEE1, WHAMM, WIPF1, WIPI2,
WNK2, WNK4, WNT11, WNT2, WNT3, WNT7B, WRNIP1, WSB1, WSB2, WTAP, WWC1, WWC3, WWTR1, XAB2, XIAP, XPNPEP1, XPO1, XPO4, XPO7, XRCC2, XRCC6, XRN1, XRRA1, XYLT2, YARS1,
YARS2, YEATS2, YEATS4, YIPF1, YIPF3, YIPF4, YIPF6, YME1L1, YOD1, YPEL3, YTHDC1, YTHDF1, YTHDF2, YWHAB, YWHAG, YWHAQ, YY1, ZAR1, ZBED1, ZBED3, ZBED4, ZBED5, ZBTB10, ZBTB20, ZBTB21,
ZBTB22, ZBTB24, ZBTB25, ZBTB35, ZBTB37, ZBTB38, ZBTB4, ZBTB40, ZBTB47, ZBTB48, ZBTB6, ZBTB7A, ZBTB8A, ZC3H10, ZC3H12C, ZC3H15, ZC3H18, ZC3H4, ZC3H7B, ZC3H8, ZC3HAV1, ZCCHC17, ZCCHC24, ZCCHC8, ZDHHC1,
ZDHHC12, ZDHHC13, ZDHHC16, ZDHHC20, ZDHHC21, ZDHHC5, ZDHHC8, ZDHHC9, ZER1, ZFAND1, ZFAND2A, ZFAT, ZFP30, ZFP36L1, ZFP36L2, ZFP82, ZFP91, ZFPL1, ZFR, ZFTRAF1, ZFYVE21, ZFYVE9, ZGRF1, ZHX1, ZIC2,
ZIK1, ZKSCAN1, ZKSCAN2, ZKSCAN4, ZMAT2, ZMAT3, ZMIZ1, ZMYM4, ZMYM6, ZNF107, ZNF117, ZNF121, ZNF138, ZNF140, ZNF142, ZNF146, ZNF160, ZNF180, ZNF184, ZNF197, ZNF2, ZNF202, ZNF212, ZNF214, ZNF217,
ZNF22, ZNF226, ZNF227, ZNF236, ZNF264, ZNF275, ZNF28, ZNF280B, ZNF280D, ZNF282, ZNF318, ZNF320, ZNF329, ZNF333, ZNF354B, ZNF362, ZNF37A, ZNF383, ZNF395, ZNF398, ZNF420, ZNF426, ZNF43, ZNF430, ZNF431,
ZNF462, ZNF469, ZNF473, ZNF486, ZNF496, ZNF503, ZNF513, ZNF516, ZNF517, ZNF518A, ZNF518B, ZNF524, ZNF525, ZNF526, ZNF544, ZNF548, ZNF551, ZNF559-ZNF177, ZNF562, ZNF564, ZNF565, ZNF566, ZNF567, ZNF568, ZNF569,
ZNF573, ZNF574, ZNF585B, ZNF586, ZNF587, ZNF597, ZNF607, ZNF609, ZNF614, ZNF618, ZNF622, ZNF623, ZNF625, ZNF626, ZNF627, ZNF638, ZNF639, ZNF653, ZNF654, ZNF664, ZNF672, ZNF674, ZNF677, ZNF678, ZNF695,
ZNF697, ZNF7, ZNF704, ZNF707, ZNF714, ZNF721, ZNF737, ZNF738, ZNF746, ZNF761, ZNF764, ZNF765, ZNF768, ZNF772, ZNF776, ZNF780A, ZNF784, ZNF793, ZNF800, ZNF805, ZNF813, ZNF816, ZNF823, ZNF827, ZNF844,
ZNF85, ZNF875, ZNF880, ZNF891, ZNF91, ZNF92, ZNFX1, ZNG1B, ZNG1C, ZNHIT2, ZNRF2, ZNRF3, ZPR1, ZSCAN12, ZSCAN16, ZSCAN22, ZSCAN25, ZSCAN29, ZSCAN31, ZSCAN9, ZSWIM1, ZSWIM4, ZSWIM6, ZSWIM8, ZWILCH,
ZWINT, ZXDA, ZXDB, ZZZ3

Targets supported by PAR-CLIP, qCLASH (26):
ACD, ALG3, ARRDC3, C4orf46, CDC73, EAF1, EPG5, FBXO28, FOXO1, HMGB2, LMBR1, MT-CO1, MT-CO2, MT-ND1, MT-ND2, MT-ND4, NCAPD2, NOL4L, POU2F1, QARS1, SMARCD1, SRSF9, SSH1, TMEM178B, USP24,
XPR1

Targets supported by qCLASH (10):
RPS6KB2, MT-ND5, GGT6, MT-CO3, MT-ATP8, CDC123, LYZ, MT-ATP6, ENSG00000268400, HIC1
